Gene list: MP:0002088 abnormal embryonic growth/weight/body size
Species: Mus musculus
Database: Enrichr library MGI Mammalian Phenotype 2017
Set type: genes associated with a phenotype

Genes (11):
- Fgfr1 (fibroblast growth factor receptor 1)
- Gata3 (GATA binding protein 3)
- Igf1 (insulin-like growth factor 1)
- Igf2r (insulin-like growth factor 2 receptor)
- Il6st (interleukin 6 signal transducer)
- Itgav (integrin alpha V)
- Kat2a (K(lysine) acetyltransferase 2A)
- Med31 (mediator complex subunit 31)
- Pbx1 (pre B cell leukemia homeobox 1)
- Ssbp3 (single-stranded DNA binding protein 3)
- Zfx (zinc finger protein X-linked)
